Organism: Homo sapiens
Source: Enrichr library BioPlex 2017
Set type: proteins that physically interact with the named protein or belong to its complex
Resource: http://bioplex.hms.harvard.edu/

Genes (13):
GNAQ, ATG16L1, EFR3A, MAP1LC3B2, ZNF414, ATG7, HRAS, ATG5, MAP1S, ATG12, FGB, GABARAP, ACTBL2

Gene list: ATG3
